Set: HSP26
Organism: Saccharomyces cerevisiae
Source: YeastEnrichr library PPI Hubs BioGRID 2018
Set type: interaction partners of the named gene

Genes (61):
ADH3, ADY3, BFR1, BNI1, CCP1, CCR4, CDC28, CDH1, CMR1, CSE4, DCP2, DHH1, EMW1, EST1, FUS3, GCN5, GIN4, GIS2, HRK1, HSP104, HSP26, IXR1, MMS22, NAB2, NEW1,
POL32, RNR1, RPC82, RPN11, RPP2A, RTT101, RVB1, SAM50, SGF11, SGF73, SGV1, SLF1, SME1, SPT7, SRP1, SSA1, SSA2, SSB2, STH1, SUP35, SUS1, TAE1, TAF12, TAF5, TAF6,
TAF9, TEM1, TFB4, THP1, TIF4631, TOM1, UBC, UPC2, VAM6, VMA2, YDJ1
